Alpha-ketoglutarate dehydrogenase (OGDH)
Therapeutic Target Database, clinical trial target

Gene: OGDH
Synonyms: OGDC-E1; 2-oxoglutarate dehydrogenase, mitochondrial; 2-oxoglutarate dehydrogenase complex component E1
Class: Aldehyde/oxo donor oxidoreductase
EC number: EC 1.2.4.2
Function: The 2-oxoglutarate dehydrogenase complex catalyzes the overall conversion of 2-oxoglutarate to succinyl-CoA and CO(2). The 2-oxoglutarate dehydrogenase complex is mainly active in the mitochondrion. A fraction of the 2-oxoglutarate dehydrogenase complex also localizes in the nucleus and is required for lysine succinylation of histones: associates with KAT2A on chromatin and provides succinyl-CoA to histone succinyltransferase KAT2A. 2-oxoglutarate dehydrogenase (E1) component of the 2-oxoglutarate dehydrogenase complex, which mediates the decarboxylation of alpha-ketoglutarate.

Drugs by highest clinical status
Phase 3: CPI-613 (modulator)
